Plasmodium vivax Sal-1: curated Gene Ontology annotations
Source: UniProt-GOA
Evidence codes: EXP inferred from experiment; IC inferred by curator; IDA direct assay; IPI physical interaction; ISS sequence or structural similarity

cytoplasm (cellular component, GO:0005737)
- PVX_090880 (Phenylalanine--tRNA ligase beta subunit): located in, IC PMID:33436639
- PKG (cGMP-dependent protein kinase): located in, ISS
- CSP (Circumsporozoite protein): located in, ISS
- PVX_081300 (Phenylalanine--tRNA ligase alpha subunit): located in, ISS
- LAP (Leucine aminopeptidase): located in, EXP PMID:19931315

endoplasmic reticulum (cellular component, GO:0005783)
- POFUT2 (GDP-fucose protein O-fucosyltransferase 2): located in, ISS

endoplasmic reticulum membrane (cellular component, GO:0005789)
- PMV (Plasmepsin V): located in, EXP PMID:24983235
- PKG: located in, ISS

mitochondrial inner membrane (cellular component, GO:0005743)
- MT-CYB (Cytochrome b): located in, ISS

phenylalanine-tRNA ligase complex (cellular component, GO:0009328)
- PVX_090880: part of, IC PMID:33436639
- PVX_081300: part of, IC PMID:33436639

plasma membrane (cellular component, GO:0005886)
- CSP: located in, ISS

5'-methylthioadenosine deaminase activity (molecular function, GO:0090614)
- ADA (Adenosine deaminase): enables, IDA PMID:19728741

adenosine deaminase activity (molecular function, GO:0004000)
- ADA: enables, IDA PMID:19728741

aminopeptidase activity (molecular function, GO:0004177)
- LAP: enables, EXP PMID:19931315; enables, EXP PMID:34133730; enables, EXP PMID:33303633

carboxypeptidase activity (molecular function, GO:0004180)
- LAP: enables, EXP PMID:33303633

deoxyhypusine monooxygenase activity (molecular function, GO:0019135)
- dohh (Deoxyhypusine hydroxylase): enables, EXP PMID:23505486

guanosine phosphorylase activity (molecular function, GO:0047975)
- PNP (Purine nucleoside phosphorylase): enables, EXP PMID:19575810

identical protein binding (molecular function, GO:0042802)
- DBP (Duffy receptor): enables, IPI with UniProtKB:P22290 PMID:21743458

iron ion binding (molecular function, GO:0005506)
- dohh: enables, ISS

magnesium ion binding (molecular function, GO:0000287)
- PVX_090880: enables, IDA PMID:33436639
- PVX_081300: enables, IDA PMID:33436639

metalloaminopeptidase activity (molecular function, GO:0070006)
- LAP: enables, IDA PMID:33303633

metallodipeptidase activity (molecular function, GO:0070573)
- LAP: enables, IDA PMID:33303633

peptide-O-fucosyltransferase activity (molecular function, GO:0046922)
- POFUT2: enables, IDA PMID:28916755

phenylalanine-tRNA ligase activity (molecular function, GO:0004826)
- PVX_090880: enables, IDA PMID:33436639
- PVX_081300: enables, IDA PMID:33436639

protein binding (molecular function, GO:0005515)
- PVX_090880: enables, IPI with UniProtKB:A5K9S0 PMID:33436639
- PVX_088820 (Tryptophan/threonine-rich plasmodium antigen C-terminal domain-containing protein): enables, IPI with UniProtKB:P02730 PMID:26823170
- DBP: enables, IPI with UniProtKB:Q16570-1 PMID:21743458
- PVX_081300: enables, IPI with UniProtKB:A5K464 PMID:33436639
- RBP2b (Reticulocyte-binding protein 2b): enables, IPI with UniProtKB:P02786 PMID:29950717; enables, IPI with UniProtKB:P02786 PMID:29302006

protein serine kinase activity (molecular function, GO:0106310)
- PKG: enables, ISS

purine-nucleoside phosphorylase activity (molecular function, GO:0004731)
- PNP: enables, IDA PMID:19575810

zinc ion binding (molecular function, GO:0008270)
- LAP: enables, IDA PMID:33303633

inosine catabolic process (biological process, GO:0006148)
- PNP: involved in, IDA PMID:19575810

peptide catabolic process (biological process, GO:0043171)
- LAP: involved in, IDA PMID:33303633

phenylalanyl-tRNA aminoacylation (biological process, GO:0006432)
- PVX_090880: involved in, IDA PMID:33436639
- PVX_081300: involved in, IDA PMID:33436639

protein O-linked glycosylation via fucose (biological process, GO:0036066)
- POFUT2: involved in, IDA PMID:28916755

protein heterotetramerization (biological process, GO:0051290)
- PVX_090880: involved in, IDA PMID:33436639
- PVX_081300: involved in, IDA PMID:33436639

proteolysis (biological process, GO:0006508)
- LAP: involved in, IDA PMID:33303633

purine nucleotide catabolic process (biological process, GO:0006195)
- PNP: involved in, IDA PMID:19575810
